TSHZ1 (teashirt zinc finger homeobox 1)
Homo sapiens, TransmiR v3, ChIP-seq

Level 1: binding at a predicted promoter (6):
- hsa-mir-12136
- hsa-mir-32
- hsa-mir-3978
- hsa-mir-652
- hsa-mir-6846
- hsa-mir-8089

Level 2: binding at a promoter supported by high-throughput data (6):
hsa-mir-106b, hsa-mir-194-1, hsa-mir-215, hsa-mir-25, hsa-mir-6866, hsa-mir-93
